Organism: Homo sapiens
Source: Harmonizome dataset DisGeNET Gene-Disease Associations
Set type: disease
Association: gene-disease associations curated from genetic association studies
Measurement: genetic association by data aggregation from genome-wide association and other genetic association studies

Genes (10):
- ACE (angiotensin I converting enzyme)
- BTNL2 (butyrophilin like 2)
- CD28 (CD28 molecule)
- GCLM (glutamate-cysteine ligase modifier subunit)
- HLA-DPB1 (major histocompatibility complex, class II, DP beta 1)
- HLA-DRB1 (major histocompatibility complex, class II, DR beta 1)
- IL2RA (interleukin 2 receptor subunit alpha)
- IL6 (interleukin 6)
- TGFB1 (transforming growth factor beta 1)
- TNF (tumor necrosis factor)

Set: Berylliosis
A pneumoconiosis that involves allergic response located_in lungs caused by inhalation of beryllium compounds. (Human Disease Ontology, DOID_10322)
Link: https://www.disgenet.org/browser/0/1/0/C0005138
